Organism: Homo sapiens
Source: GeneSigDB
Tissue: Lung
Study organism: Human
Platform: affy_U133A
Source paper: PMID 15735009, Table11

Genes (18):
AKR1C1, AKR1C2, BAX, BCL2L11, CDKN1A, CYP1A1, CYP1B1, CYP2B6, DDB2, EPHX1, GADD45A, GPX2, NQO1, OSGIN1, PPARG, TNFRSF1A, TSKU, UGT1A1

Signature: Lung_Mahadevan05_18genes
Table 1. Selected genes that were induced at least SLR of ? 1 (2-fold) in response to BP exposure NOTE: Selected genes that were induced by at least a SLR of ? 1 in response to BP treatment. The data represents mean ± SD where n = 2 arrays per treatment. All genes were significantly altered (P ? 0.05) on exposure to SRM 1649a except for those indicated as not significant (NS) following the gene symbol
